# abnormal corpus epididymis morphology

Organism: Mus musculus
Source: Mouse Genome Informatics, Mammalian Phenotype annotations of single-gene genotypes

any structural anomaly of the body of the epididymis

Genes whose perturbation gives this phenotype (4):
- Fshr (follicle stimulating hormone receptor): Fshr<tm1Saco>/Fshr<tm1Saco> PMID:15973687
- Pax8 (paired box 8): Pax8<tm1Pgr>/Pax8<tm1Pgr> PMID:17210747
- Slc22a5 (solute carrier family 22 (organic cation transporter), member 5): Slc22a5<jvs>/Slc22a5<jvs> PMID:10100867
- Slc4a2 (solute carrier family 4 (anion exchanger), member 2): Slc4a2<tm1Jmed>/Slc4a2<tm1Jmed> PMID:14673081

Further genes annotated to more specific terms (2):
Hexb, Gkap1

Identifier: MP:0002661
Parent terms: is a abnormal epididymis morphology
Child terms with annotated genes: enlarged corpus epididymis (2)
